Organism: Drosophila melanogaster
Source: FlyBase phenotype annotations (phenotypic class, or the anatomical structure affected)
Further genes annotated only to more specific terms: 403

Genes whose perturbation gives this phenotype (2):
- Antp (Antennapedia): Antp<25> PMID:9094307
- nrm (neuromusculin): nrm<165> PMID:28306121

Phenotype: somatic muscle
A multicellular structure made of one or several myofibers associated with tendon cells that attach the myofiber(s) to the exoskeleton or other organs.
Identifier: FBbt:00058111
Parent terms: is a multicellular structure
Child terms with annotated genes: somatic muscle cell (381); tendon cell (15); posterior spiracle retractor muscle (1); larval somatic muscle (248); adult somatic muscle (160); synchronous muscle (26); asynchronous muscle (55); embryonic somatic muscle (45)
